Compounds and their targets, Probes & Drugs
Organism: Homo sapiens
Each line gives the genes, then the name.

ADORA1 (agonist; biochemical pActivity 9.29) -> PD047302
ADORA1 (agonist; drug target) -> Neladenoson bialanate
ADORA1 (agonist; drug target) -> SELODENOSON
ADORA1 (agonist; drug target) -> AMP579
ADORA1 (allosteric modulator; biochemical pActivity 4.8) -> VCP171
ADORA1 (antagonist) -> BAMIFYLLINE
ADORA1 (antagonist) -> NAXIFYLLINE
ADORA1 (antagonist) -> ROLOFYLLINE
ADORA1 (antagonist) -> FK352B
ADORA1 (antagonist; biochemical pActivity 4.3) -> MRS1062
ADORA1 (antagonist; biochemical pActivity 6.1); ADORA2A (antagonist; biochemical pActivity 5.9); ADORA3 (antagonist; covalent; biochemical pActivity 8.0; cellular pActivity 7.5) -> LUF7602
ADORA1 (antagonist; biochemical pActivity 6.1; cellular pActivity 6.16); ADORA2B (antagonist; biochemical pActivity 8.4; cellular pActivity 7.7) -> AS99
ADORA1 (antagonist; biochemical pActivity 6.2) -> L-97-1
ADORA1 (antagonist; biochemical pActivity 6.5; cellular pActivity 6.52); ADORA2B (antagonist; biochemical pActivity 8.2; cellular pActivity 7.51) -> AS100
ADORA1 (antagonist; biochemical pActivity 6.6; cellular pActivity 6.59); ADORA2B (antagonist; biochemical pActivity 8.1; cellular pActivity 7.51) -> AS70
ADORA1 (antagonist; biochemical pActivity 7.13; cellular pActivity 9.54); ADORA3 (cellular pActivity 7.46); ADORA2A (cellular pActivity 7.26) -> LUF5962
ADORA1 (antagonist; biochemical pActivity 8.8) -> WRC-0571
ADORA1 (antagonist; biochemical pActivity 8.9) -> FR194921
ADORA1 (antagonist; drug target) -> CVT-124
ADORA1 (biochemical pActivity 4.19); ADORA3 (cellular pActivity 6.75) -> PD178815
ADORA1 (biochemical pActivity 4.26) -> PD218496
ADORA1 (biochemical pActivity 4.37); ADORA2A (biochemical pActivity 4.41) -> PD093869
ADORA1 (biochemical pActivity 4.46) -> WAY-340664
ADORA1 (biochemical pActivity 4.48); ADORA2A (biochemical pActivity 5.0); ADORA2B (cellular pActivity 5.02) -> PD183069
ADORA1 (biochemical pActivity 4.59); ADORA3 (cellular pActivity 5.71) -> PD133257
ADORA1 (biochemical pActivity 4.6); ADORA2B (cellular pActivity 5.14); ADORA2A (biochemical pActivity 6.64; cellular pActivity 6.36) -> PD092786
ADORA1 (biochemical pActivity 4.7) -> PD243086
ADORA1 (biochemical pActivity 4.72); ADORA2A (biochemical pActivity 8.03) -> PD128412
ADORA1 (biochemical pActivity 4.75); ADORA2A (biochemical pActivity 5.4); ADORA2B (cellular pActivity 5.47) -> PD179183
ADORA1 (biochemical pActivity 4.75); ADORA2A (biochemical pActivity 5.6) -> PD092336
ADORA1 (biochemical pActivity 4.79) -> LUF5490
ADORA1 (biochemical pActivity 4.9); ADORA2A (biochemical pActivity 5.19); KDM1A (biochemical pActivity 6.4) -> ARBORININE
ADORA1 (biochemical pActivity 4.92); ADORA2A (biochemical pActivity 4.8); ADORA2B (biochemical pActivity 4.8) -> PD181431
ADORA1 (biochemical pActivity 4.92; cellular pActivity 4.42); ADORA3 (biochemical pActivity 5.12); ADORA2B (cellular pActivity 6.39) -> PD179619
ADORA1 (biochemical pActivity 4.96); DYRK1A (biochemical pActivity 4.44) -> PD242300
ADORA1 (biochemical pActivity 5.0); ADORA2A (biochemical pActivity 5.34) -> PD092778
ADORA1 (biochemical pActivity 5.0); ADORA2A (biochemical pActivity 5.7) -> PD092776
ADORA1 (biochemical pActivity 5.0); ADORA2A (biochemical pActivity 6.17) -> PD180439
ADORA1 (biochemical pActivity 5.06); ADORA2A (biochemical pActivity 4.1; cellular pActivity 4.33); ADORA2B (biochemical pActivity 4.1; cellular pActivity 4.33) -> PD184780
ADORA1 (biochemical pActivity 5.06); ADORA2A (biochemical pActivity 5.04) -> PD181275
